Organism: Homo sapiens
Source: Alliance of Genome Resources disease annotations
Evidence codes: IAGP association of genotype and phenotype; IEA electronic annotation

Associated genes (1):
- SON (SON DNA and RNA binding protein): implicated via orthology, IEA based on Son (Mmu) | implicated, IAGP PMID:27545676; IAGP PMID:27545680; IAGP PMID:32705777; 1 more

Disease: ZTTK syndrome
A syndrome characterized by delayed psychomotor development and intellectual disability that has material basis in heterozygous mutation in the SON gene on chromosome 21q22.
Identifier: DOID:0060953
Synonyms: SON-RELATED CONDITION; Zhu-Tokita-Takenouchi-Kim syndrome; ZTTK MULTIPLE CONGENITAL ANOMALIES-MENTAL RETARDATION SYNDROME; ZTTKS
Parent terms: is a autosomal dominant disease; is a intellectual disability; is a syndrome; is a Musculoskeletal Abnormalities; is a Multiple Abnormalities; is a Psychomotor Disorders
